# 4-aminophenol

Organism: Homo sapiens
Source: DSigDB
Evidence: ChEMBL activity

Targets (1):
- HSD17B10 (hydroxysteroid 17-beta dehydrogenase 10): Potency 3162.3 nM
